Signature: Viral_Stoff-Khalili06_9genes
Species: Homo sapiens
Database: GeneSigDB
Description: Table 5 Validation of representative apoptosis genes in the descriptive microarray hybridization by quantitative real-time RT-PCR to compare apoptosis gene expression in human liver tissue slices after infection with Adnull and AdDelta24 to noninfected human liver tissue slices The number of donors and mice showing a significant upregulation of the selected apoptosis genes in liver tissue slices after infection with AdDelta24 compared to Adnull are indicated. All data points are triplicates of slices
Tissue: Viral
Study organism: Human
Platform: multiple platforms
Source paper: PMID 16410819, Table51

Genes (9):
BAX BCL10 BNIP3L CASP3 CASP4 CD38 EGLN3 GADD45B TIA1
